lung morphogenesis
Bos taurus, Gene Ontology annotations

The process in which the anatomical structures of the lung are generated and organized.

Identifier: GO:0060425
Parent terms: is a animal organ morphogenesis; part of lung development
Child terms with annotated genes: epithelial tube branching involved in lung morphogenesis (3)
Aspect: biological process
Evidence codes: ISS sequence or structural similarity

Genes annotated directly (1):
- TCF21 (transcription factor 21): involved in, ISS

Further genes annotated to more specific terms (3):
BMP4, CTSH, TBX2
